GO term: purine ribonucleoside monophosphate biosynthetic process
Species: Rattus norvegicus
Database: Gene Ontology annotations
Description: The chemical reactions and pathways resulting in the formation of purine ribonucleoside monophosphate, a compound consisting of a purine base linked to a ribose sugar esterified with phosphate on the sugar.
Identifier: GO:0009168
Synonyms: purine ribonucleoside monophosphate anabolism; purine ribonucleoside monophosphate biosynthesis; purine ribonucleoside monophosphate formation; purine ribonucleoside monophosphate synthesis
Parent terms: is a purine nucleoside monophosphate biosynthetic process; is a ribonucleoside monophosphate biosynthetic process; is a purine ribonucleoside monophosphate metabolic process
Child terms with annotated genes: AMP biosynthetic process (17); GMP biosynthetic process (15); IMP biosynthetic process (11); XMP biosynthetic process (8)
Aspect: biological process
Evidence codes: IEA electronic annotation

Genes annotated directly: involved in, IEA (4):
Ada, Ampd1, Ampd2, Ampd3

Further genes annotated to more specific terms (19):
Adk, Adsl, Adss1, Adss2, Aprt, Atic, Gart, Gmps, Hprt1, Impdh1, Impdh2, Nudt2, Paics, Pfas, Ppat, Prps1, Prps1l1, Prps1l3, Prps2
